# AMIFLAMINE

Organism: Homo sapiens
Source: Probes & Drugs

Targets (4):
- SLC6A4 (solute carrier family 6 member 4): biochemical pActivity 7.0
- MAOA (monoamine oxidase A): biochemical pActivity 6.1
- SLC6A2 (solute carrier family 6 member 2): biochemical pActivity 6.19
- MAOB (monoamine oxidase B): biochemical pActivity 6.1
